Set: HP_PARTIAL_ANOMALOUS_PULMONARY_VENOUS_RETURN
Species: Homo sapiens
Database: MSigDB 2026.2.Hs, Human Phenotype Ontology
Description: Partial anomalous pulmonary venous return. A form of anomalous pulmonary venous return in which not all pulmonary veins drain abnormally. Partial anomalous pulmonary venous return frequently involves one or both of the veins from one lung. [https://orcid.org/0000-0002-0736-9199]
Exact source: HP:0010773

Members (13):
SMC1A, MYRF, MED12, KMT2D, CIROP, NODAL, WT1, TMEM260, KDM6B, DAND5, KDM6A, FOXF1, SMAD2
